DNA-7-methylguanine glycosylase activity
Schizosaccharomyces pombe, Gene Ontology annotations

Catalysis of the reaction: DNA containing 7-methylguanine + H2O = DNA with abasic site + 7-methylguanine. This reaction is the hydrolysis of DNA by cleavage of the N-C1' glycosidic bond between the damaged DNA 7-methylguanine and the deoxyribose sugar to remove the 7-methylguanine, leaving an abasic site.

Identifier: GO:0043916
Parent terms: is a alkylbase DNA N-glycosylase activity
Aspect: molecular function
Evidence codes: IBA biological aspect of ancestor; IDA direct assay; IGI genetic interaction

Genes annotated directly (1):
- mag1 (DNA-3-methyladenine glycosylase Mag1): enables, IDA PMID:21960007; IGI with UniProtKB:P05100 PMID:8921872; IBA
